Organism: Homo sapiens
Source: Enrichr library Rummagene signatures
Set type: gene sets mined from supplementary tables of open-access papers
Resource: https://rummagene.com/

Labelled up (847):
ABAT, ABCA1, ABI1, ACHE, ACKR2, ACOX1, ACVR1C, ACVR2B, ADAM19, ADAM9, ADAMTS1, ADAMTS6, ADAMTS9, ADGRF1, ADGRF4, ADGRG6, ADGRL2, AFAP1, AFF4, AGR2, AKAP13, AKIRIN1, AKT3, ALPL, AMIGO1,
AMOTL2, ANGPTL4, ANKLE2, ANKRD13A, ANKRD22, ANKRD46, ANKRD65, ANO4, ANXA2, ANXA2P2, ANXA9, APBB3, APCDD1, AQP9, ARAP2, ARHGAP30, ARHGAP42, ARHGEF10L, ARHGEF40, ARID3A, ARID3B, ARMCX6, ARRB1, ARVCF, ASAP2,
ASPHD1, ATG14, ATG9B, ATL1, ATL2, ATP10B, ATP11C, ATP13A3, ATP6V1G1, ATXN7L3B, AUH, AZGP1, B3GNT8, B4GALT1, BAZ2B, BEAN1, BEST1, BLZF1, BMAL2, BMI1, BMP8A, BMP8B, BMPER, BNIPL, BPGM,
BRPF3, BRSK1, BRWD1, BSPRY, BTN2A1, BTN2A2, BTN2A3P, C2CD4C, CA11, CAB39, CAB39L, CACNG4, CADM4, CALB1, CALHM5, CAMK2N1, CATSPERB, CCDC112, CCDC126, CCDC146, CCDC186, CCDC50, CCDC80, CCDC9B, CCN1,
CCN2, CCND1, CCNJ, CCNJL, CCNT2, CD24, CD59, CD82, CDC14A, CDC42BPG, CDH2, CDK5R1, CDKN1B, CDR2L, CDS1, CDSN, CEACAM1, CEACAM21, CEACAM5, CEACAM6, CEACAM7, CFL2, CGNL1, CHIC2, CHMP3,
CHP2, CHRNB1, CHST5, CHST6, CILP2, CITED2, CLCN5, CLDN16, CLDN23, CLDN3, CLDND1, CLIP1, CLIP3, CLK4, CLTRN, CMTM3, CNFN, CNGA1, CNKSR1, CNOT12, CNTN3, COG5, COL11A1, COL13A1, COL4A5,
COL6A1, COL6A2, COMMD3-BMI1, CORO6, COX7A1, CPE, CPED1, CPNE4, CRABP2, CREB3L1, CSMD2, CSRNP1, CSRNP2, CST6, CTNNBIP1, CTSL, CTSV, CUEDC1, CXADR, CXCL1, CXCL2, CXCL3, CXCL5, CXCL6, CYB5R1,
CYGB, CYP3A5, CYRIA, CYTH1, CYTH2, DAPK2, DAPP1, DBN1, DCBLD2, DCDC2, DCP2, DDAH1, DENND1B, DENND3, DEPP1, DLG1, DLG3, DNAAF9, DNAJB1, DNAJB5, DNAJC6, DNMT3A, DPP4, DTNA, DUSP1,
DUSP16, ECM1, EDN1, EEA1, EFNA1, EFR3B, EGR3, ELFN2, ELOVL4, EMP1, ENDOU, EPB41, EPB41L4B, EPHX3, EPOR, EPS8, EVA1B, EXOC6, EXPH5, EZR, FAM107B, FAM228B, FAM234B, FAM3C, FAM89B,
FAXDC2, FBP1, FBXO3, FCGRT, FCHO2, FCHSD1, FEM1C, FERMT2, FGD3, FGD4, FGD6, FGF11, FGF5, FILIP1L, FKBP1B, FMNL3, FN1, FNDC3B, FOXO3, FREM1, FRK, FSTL1, FUCA1, FXYD5, FYCO1,
FZD7, GAB1, GABARAP, GABARAPL2, GAD1, GADD45B, GALNT5, GATA3, GBP1, GBP2, GBP3, GCC2, GCNT4, GDPD1, GIPC1, GJA5, GLCCI1, GLI2, GLIS2, GOLGA7B, GPR39, GPRC5B, GRAMD1C, GRAMD2B, GSDMA,
H2BC11, HABP4, HCAR2, HCAR3, HCN3, HECTD4, HEG1, HERC3, HFE, HIC2, HIGD1A, HIVEP2, HMGCS1, HOXC13, HOXD9, HPGD, HSBP1L1, HSD11B1, HSD3B7, HSPB8, HSPG2, HYAL1, ID4, IDS, IFFO1,
IFI27, IFI27L1, IFI27L2, IGF2BP3, IL17RE, IL1R1, IL1RAPL1, IL23A, IL6R, ILDR1, ING4, INPPL1, INSIG1, INSIG2, IRAG1, IRF1, IRGQ, IRX3, ITGA2, ITGB1BP1, ITGB8, ITSN2, IVL, KALRN, KANK2,
KCNC3, KCNN4, KCNS1, KCTD21, KDM3A, KDM4B, KIAA0232, KIAA0319L, KIF3C, KLF6, KLK12, KLK13, KLK5, KLK6, KLK8, KLK9, KMT5C, KPRP, KRABD5, KRT23, KRT33A, KRT6A, KRT6B, KRT6C, KRT7,
KRT78, KRT79, KRT8, KRT81, KRT9, LAMA2, LATS2, LAYN, LCE1B, LCE1C, LCE1E, LCE3A, LCE3B, LCE3C, LCE3D, LCE3E, LCE6A, LEMD1, LEPR, LEPROT, LGALS3, LIF, LIG4, LIMD2, LIN7B,
LIPH, LMBR1L, LMBRD1, LMCD1, LMX1B, LNX1, LOX, LRATD1, LRATD2, LRRC24, LRRC4, LRRC8E, LSR, LYPD3, MAB21L3, MACC1, MACF1, MAMDC2, MAML3, MANEAL, MANSC1, MAOB, MAP3K10, MAP3K8, MAP3K9,
MAP4K4, MAPK11, MAPK8IP3, MAPRE2, MARCHF2, MARCKSL1, MAST1, MATCAP2, MBTD1, MCFD2, MEOX1, MEX3A, MEX3B, MFAP3L, MFSD11, MGARP, MGLL, MIDN, MIEF2, MINDY1, MISP, MITF, MKRN2OS, MLPH, MMP11,
MMP15, MORN3, MOSPD1, MOSPD2, MTUS1, MUC16, MUC3A, MUC3B, MXRA8, MYCN, MYH14, MYL6, MYO1D, MYO1E, MYO6, MYOM3, MYRFL, NAALADL2, NABP1, NAGK, NALF2, NAPB, NCALD, NCCRP1, NCEH1,
NDRG2, NECAP2, NEDD4, NEGR1, NEK7, NES, NFE2L3, NFKBIA, NFKBIE, NFKBIL1, NIPAL3, NNAT, NOCT, NOG, NPEPPS, NPM2, NR6A1, NSF, NT5E, NTN1, NTNG1, NUAK2, NWD2, OLFM2, OLFML3,
OPHN1, OPN3, ORMDL3, OSBPL2, OSR2, OTUB2, OTUD3, OVCA2, OXTR, PALS1, PAM, PARD6B, PATJ, PCDH9, PCDHGA10, PCDHGB4, PCDHGB5, PDCD1LG2, PDGFB, PDP1, PEA15, PEDS1, PEDS1-UBE2V1, PGLYRP4, PGRMC2,
PHETA1, PHETA2, PHLDB2, PHLPP2, PICALM, PIM1, PINK1, PIP4K2C, PKD1L2, PLA2G2F, PLAU, PLCB4, PLD1, PLD5, PLEKHA6, PLEKHA8, PLEKHA8P1, PLEKHG6, PLEKHO1, PLK2, PLPP2, PLPP4, PMAIP1, PMEL, PODXL2,
POU2F3, PPIF, PPM1L, PPP1R3G, PRDX5, PRLR, PROM2, PROS1, PRR15L, PRR36, PRR9, PRRG1, PRSS27, PSEN1, PSEN2, PSG1, PSG3, PSG4, PSG6, PSG7, PSG8, PSG9, PTAFR, PTCHD4, PTPN21,
PTPRB, PTPRJ, PTTG1IP, PXDN, PXYLP1, R3HCC1L, RAB11FIP1, RAB15, RAB24, RAB3B, RAB3IP, RAB42, RAB5B, RAB8B, RAD23B, RAD54L2, RALA, RALGAPA2, RALGPS2, RANBP6, RAPGEF2, RAPGEF5, RASA1, RASA2, RASAL2,
RASD1, RASEF, RASSF10, RASSF4, RBBP8NL, RBM24, RBP1, RBP7, RC3H1, RECK, RGS17, RGS2, RGS20, RHOB, RICTOR, RILP, RIMS2, RIMS3, RIPK1, RNASE4, RNF103-CHMP3, RNF122, RNF169, RNF182, RNF19A,
RNF222, RNF24, RNF38, RNF43, RORA, RPS27L, RRAS, RRM2B, RTKN2, RUFY3, S100A13, S100A4, S100A6, S100A7, S100A7A, S100A7P3, S100A9, SALL4, SAMD10, SAMD4A, SBK1, SCAMP5, SCNN1A, SEC14L1, SEC22B,
SECISBP2, SECISBP2L, SELENOT, SEMA3A, SEMA4C, SEMA6A, SEMA7A, SEPTIN3, SERINC1, SERPINB10, SERPINB12, SERPINB6, SERPINB7, SESTD1, SFXN3, SGPL1, SH3BGRL2, SH3RF1, SHANK2, SHC4, SKIL, SLC10A6, SLC12A7, SLC15A2, SLC20A2,
SLC22A17, SLC25A23, SLC25A42, SLC27A2, SLC30A2, SLC30A4, SLC35F3, SLC38A9, SLC40A1, SLC44A2, SLC44A3, SLC67A2, SLC6A11, SLC9A7, SLIT2, SMAD7, SMIM22, SMIM34, SMIM5, SMPD3, SMURF1, SMURF2, SNCG, SNX16, SNX4,
SNX9, SOCS6, SOD3, SORBS2, SOWAHB, SOX4, SOX9, SP6, SPATA2L, SPINK6, SPINT1, SPIRE2, SPNS2, SPRED3, SPRR1A, SPRR3, SPSB1, SPSB3, SPTBN5, SRPX2, ST6GALNAC5, ST8SIA2, STARD8, STBD1, STK3,
STMN3, STOX2, STX12, STX19, STYK1, SUCO, SVIL, SYNGR1, SYNPO2L, SYNRG, SYTL2, SYTL4, TAB3, TACSTD2, TARS3, TAX1BP1, TBX19, TCHHL1, TCP11L1, TDG, TDRD9, TGFA, TGFB2, TGFBR3L, TGM2,
THAP2, THEMIS2, THRB, TIAM1, TIAM2, TICAM1, TJP1, TJP2, TJP3, TLE2, TLL2, TM4SF1, TM7SF2, TMBIM1, TMCC1, TMCC2, TMCC3, TMEM117, TMEM132A, TMEM170B, TMEM198, TMEM217, TMEM217B, TMEM234, TMEM40,
TMEM47, TMEM51, TMEM86A, TMOD3, TMPRSS11E, TMPRSS11F, TMPRSS13, TMSB4X, TNFAIP8, TNFRSF10A, TNFRSF10B, TNFRSF10C, TNFRSF10D, TNFRSF11B, TNNC2, TNRC6A, TNS3, TP53BP2, TPM1, TPRN, TRAF4, TRAK2, TRAPPC14, TRIM16, TRIM16L,
TRIM17, TRIM2, TRIM23, TRIM63, TSPAN15, TSPAN2, TTC14, TTYH1, TUBA1A, TUBB2A, TUFT1, UBE2J1, UBN2, UBTD2, UGCG, ULBP1, ULBP2, ULBP3, UNC5A, UNKL, UPK1B, UPK2, USP2, USP43, USP53,
USP54, USP6NL, VANGL2, VASN, VGLL1, VGLL4, VNN1, VRK3, VSIG10, VSIR, VWA1, WDR48, WEE1, WFDC12, WNT10A, WNT5B, WNT7B, WSB1, WWC1, YOD1, YPEL4, ZBTB34, ZBTB46, ZBTB5, ZCCHC24,
ZDHHC13, ZDHHC17, ZDHHC18, ZDHHC21, ZFAND5, ZFP3, ZMYM2, ZNF124, ZNF136, ZNF251, ZNF267, ZNF286A, ZNF286B, ZNF365, ZNF426, ZNF467, ZNF516, ZNF670, ZNF821, ZNF880, ZSCAN2, ZSWIM6

Set: PMC9338292-41467 2022 32098 MOESM13 ESM.xlsx-FigS3m-Up In AFF1 Not KL
Study: PMC9338292
